Organism: Arabidopsis thaliana
Source: Gene Ontology annotations
Aspect: cellular component
Evidence codes: IBA biological aspect of ancestor; IDA direct assay

Genes annotated directly (2):
- AT1G25570 (Di-glucose binding protein with Leucine-rich repeat domain-containing protein): is active in, IBA | located in, IDA PMID:38454063
- RLP4 (receptor like protein 4): is active in, IBA | located in, IDA PMID:38454063

GO term: cell trailing edge
The area of a motile cell opposite to the direction of movement.
Identifier: GO:0031254
Synonyms: back of cell; trailing edge
Parent terms: is a cellular anatomical structure
